Neisseria meningitidis ATCC 13091: curated Gene Ontology annotations
Source: UniProt-GOA
Evidence codes: IDA direct assay; ISS sequence or structural similarity

metallocarboxypeptidase activity (molecular function, GO:0004181)
- HMPREF0602_0018 (DD-carboxypeptidase/endopeptidase Mpg): enables, ISS

metalloendopeptidase activity (molecular function, GO:0004222)
- HMPREF0602_0018: enables, ISS

zinc ion binding (molecular function, GO:0008270)
- HMPREF0602_0018: enables, IDA PMID:22046377

peptidoglycan catabolic process (biological process, GO:0009253)
- HMPREF0602_0018: involved in, ISS

peptidoglycan-based cell wall organization (biological process, GO:0031504)
- HMPREF0602_0018: involved in, ISS

cell outer membrane (cellular component, GO:0009279)
- HMPREF0602_0018: located in, IDA PMID:22046377
